Organism: Homo sapiens
Source: ChEA3, ARCHS4 co-expression library
Content: the 300 genes whose expression follows the factor's most closely across public RNA-seq samples

Co-expressed genes (300):
XPO6, ZDHHC18, WAS, NADK, FMNL1, ARRB2, NFAM1, ARAP1, SPI1, PPP1R18, GMIP, GRK2, EFHD2, ABTB1, GNAI2, CXCR1, SBNO2, VASP, CEACAM3, MYO1F, LRP10, CXCR2, TNFRSF10C, LILRB3, HCK,
ZBTB7B, CSK, ADGRE5, ZYX, NBEAL2, ADAM8, GPSM3, ADGRG3, FPR1, MMP25, CORO1A, HLA-B, ARHGAP30, SECTM1, ELF4, ICAM3, FGR, R3HDM4, FRAT1, MBOAT7, AKNA, RARA, ARHGAP45, FAM157A, GLT1D1,
MOB3A, GRK6, SMAP2, ADGRE3, DOK3, FPR2, LRRC25, NCF1C, SHKBP1, NCF2, WDTC1, CFP, PPP1R9B, SH3BP1, RAB43, CSF3R, SUN2, ARHGEF1, CYTH4, YPEL3, HLA-A, ATG16L2, P2RY13, RASGRP4, LSP1,
PBX2, TCIRG1, FCGR3B, FLOT2, SIPA1, FGD3, TGFB1, SIGLEC5, HLA-C, NCF1, EHBP1L1, ZNF865, ITGB2, NCF1B, MNDA, KLF13, MED25, FRAT2, DYSF, FBRS, RIN3, ALOX5, NCF4, ABCA7, TLR8,
STAT6, OSCAR, PXN, MAP3K3, VNN2, TNFRSF1A, PROK2, ARHGAP27, PHC2, IMPDH1, FFAR2, MARK2, PIK3CD, LILRB2, OGFR, GNB2, DPEP2, RGS14, AP5B1, SLC12A9, SH3BP5L, SIRPB1, RXRA, TSC22D4, TRIM25,
PACS1, SIRPB2, RAC2, MXD1, S1PR4, CSNK1G2, STK10, PILRA, C5AR1, MSRB1, IFITM2, TFE3, HRH2, PLCB2, PHOSPHO1, STK40, LFNG, IL17RA, EVI2B, CCDC88B, TYK2, PTAFR, STAT5B, RAB35, CIC,
TNFRSF1B, KLF2, ZNF467, PPP6R1, LIMD2, LRCH4, LILRA6, FAM78A, PTPN6, CHST15, PLEKHO2, RASSF2, PITPNM1, WIPF1, S100A9, ARHGAP4, PRKCD, LITAF, SLC6A6, HCLS1, MYO9B, MAP3K11, SLC45A4, TXNIP, DCAF15,
PREX1, SAP25, LILRA2, HK3, UPF1, RPS6KA1, TMEM259, TFEB, ARHGEF2, HLA-E, JAML, UBALD2, SIGLEC14, ATXN7L3, HCG27, LILRA1, RHOG, MCL1, CHPF2, RNF167, MSN, ISY1-RAB43, RAB5C, DHX34, ABHD17A,
PSD4, FCGR3A, IL4R, LILRA5, PNPLA6, UNC13D, PKN1, CTDSP1, PTK2B, SIRPA, LCP1, IL6R, LYN, CYBA, RASGRP2, CCR3, PARP10, CNN2, LIMK2, CD37, AQP9, DENND3, SCAF1, SELL, BCL6,
THEMIS2, FCN1, RNF44, CTSS, IQSEC1, LAPTM5, TLN1, RGS19, CTDNEP1, RAPGEF1, BCL3, GRINA, FAM53B, PRKACA, ARHGEF18, NLRC4, ELL, UNC93B1, EHD1, LASP1, CYTH1, LGALS9, SHISA5, PRKD2, PPP1R12C,
COTL1, ITGAX, DNM2, RNF166, GCA, KLF16, DENND1C, TAP2, N4BP1, SMCR8, CRTC2, TBC1D10C, TEPSIN, CEBPB, MBD6, SEPTIN9, DENND4B, NTNG2, ALPL, ABCD1, CCDC97, TYMP, PARVG, PTPRJ, IGF2R,
SLC44A2, SSH2, RBM38, TRANK1, SH3BP2, SASH3, ZNF710, MKNK2, PPM1F, ANXA11, SEC14L1, APOBEC3A, EML3, TLE5, TAP1, RASAL3, SLC16A3, CSF2RB, PLBD1, PGAP6, TLE3, ARAP3, HDAC7, FKBP8, JADE2

Transcription factor: ZNF319 (zinc finger protein 319)
